Organism: Homo sapiens
Source: miEAA, GO Annotations indirect mature

microRNAs (55):
- hsa-miR-302d-5p
- hsa-miR-875-5p
- hsa-miR-17-5p
- hsa-miR-18a-3p
- hsa-miR-488-3p
- hsa-miR-484
- hsa-miR-4273
- hsa-miR-30b-5p
- hsa-miR-373-3p
- hsa-miR-130b-5p
- hsa-miR-302e
- hsa-miR-4282
- hsa-miR-520d-3p
- hsa-miR-106b-5p
- hsa-miR-372-3p
- hsa-miR-4777-3p
- hsa-miR-526b-3p
- hsa-miR-520g-3p
- hsa-miR-520c-3p
- hsa-miR-4720-3p
- hsa-miR-376c-5p
- hsa-miR-520e-3p
- hsa-miR-155-5p
- hsa-miR-302b-5p
- hsa-miR-6809-3p
- hsa-miR-92b-3p
- hsa-miR-302d-3p
- hsa-miR-520b-3p
- hsa-miR-30c-5p
- hsa-miR-302a-3p
- hsa-miR-7156-5p
- hsa-miR-520f-3p
- hsa-miR-520h
- hsa-miR-106a-5p
- hsa-miR-4677-5p
- hsa-let-7c-5p
- hsa-miR-4804-3p
- hsa-miR-520a-3p
- hsa-miR-375-3p
- hsa-miR-16-5p
- hsa-miR-222-3p
- hsa-miR-192-5p
- hsa-miR-3973
- hsa-miR-4753-3p
- hsa-miR-548c-3p
- hsa-miR-302c-3p
- hsa-miR-6739-3p
- hsa-miR-20b-5p
- hsa-miR-93-5p
- hsa-miR-519d-3p
- hsa-miR-2117
- hsa-miR-376b-5p
- hsa-miR-302b-3p
- hsa-miR-21-5p
- hsa-miR-20a-5p

microRNA set: multi-eIF complex (GO:0043614)
